cilium disassembly
Bos taurus, Gene Ontology annotations

A cellular process that results in the breakdown of a cilium.

Identifier: GO:0061523
Synonyms: cilium resorption
Parent terms: is a cilium organization; is a organelle disassembly
Aspect: biological process
Evidence codes: IEA electronic annotation; ISS sequence or structural similarity

Genes annotated directly (4):
- NEDD9 (neural precursor cell expressed, developmentally down-regulated 9): involved in, IEA
- RRP7 (ribosomal RNA processing 7 homolog): involved in, IEA
- AURKA (aurora kinase A): involved in, ISS
- HDAC6 (histone deacetylase 6): involved in, IEA
